# Leukemia_Haferlach09_500genes

Organism: Homo sapiens
Source: GeneSigDB
Tissue: Leukemia
Study organism: Human
Platform: affy_U133Plus2
Source paper: PMID 19429869, TableS11

Table S1. Top 500 differentially expressed probe sets

Genes (363):
AACS, AAK1, AC004383.4, AC004540.5, AC016525.1, AC016629.2, AC096667.1, AC112641.1, AC114772.1, ACOT9, ACP5, ADAM17, ADAMDEC1, ADD2, ADGRL1, ADISSP, ADO, ADRB1, AEBP2, AHNAK, AK2, AL008733.1, AL359075.1, AL928654.7, AMOTL1,
ANKH, ANKRD10, ANKRD10-IT1, ANKRD20A11P, ANP32B, AOX1, AP001171.1, APOC2, APP, ARHGAP22, ARHGEF10, ARHGEF3, ARHGEF40, ARSD, ASPH, ATF5, ATF6B, ATP1B2, ATP5IF1, ATP8A1, ATP8B3, AURKA, BAHCC1, BEND4, BID,
BIK, BIRC5, BTRC, C5orf15, CACNA2D4, CALHM6, CAMP, CARD9, CCDC24, CCDC81, CCL23, CCL28, CCNA1, CCNA2, CD34, CDC42BPB, CDCA7, CEACAM21, CEACAM4, CECR7, CFD, CHKB, CHRDL1, CLIC1, CLMN,
COL1A2, COL8A2, COMMD3, CPD, CPNE8, CSGALNACT1, CST3, CT45A6, CTDSPL, CXCL12, CYBRD1, CYYR1, DCAF6, DDR2, DEPP1, DIP2B, DLG5, DMXL2, DNAAF9, DNAJC10, DOCK8, DUSP10, DYNLT5, DYRK3, E2F2,
EFHC1, EID2, ELF1, ELOVL5, ENDOD1, EPN2, ERI1, F3, FBXO25, FBXO5, FEZ2, FGD5, FGFR1, FHDC1, FNBP1, FRMD6, FTH1P5, FUBP3, FZD6, GALNT14, GAS6, GGTA1P, GJA1, GK5, GMDS,
GNG2, GNG7, GPER1, GPSM2, GPX3, GYPC, H1-0, H1-2, H2AC18, H2AC19, H2AC6, H2AC7, H2BC10, H2BC12, H2BC21, H2BC4, H2BC5, H2BC6, H2BC7, H3-3B, HEATR3, HGF, HIPK2, HMGA2, HNMT,
HNRNPA2B1, HNRNPDL, HOMER3, HOXA1, HOXA10, HOXA11, HOXA11-AS, HOXA13, HOXA2, HOXA3, HOXA4, HOXA5, HOXA6, HOXA7, HOXB2, HOXB3, HOXB4, HOXB5, HOXB6, HSBP1, IFI27, IFITM1, IFT80, IGSF10, IL18RAP,
INF2, INHBA, IQCK, IRX3, ITPRIPL2, JAG1, KATNIP, KCTD1, KCTD20, KIRREL1, KRT10, LAMC1, LAMP1, LAMP2, LDLRAD3, LETM1, LGALS3BP, LMLN, LMNA, LPIN2, LPP, LPXN, LRPAP1, LTF, LYRM2,
M1AP, MAN1A1, MAN2A1, MAP3K1, MAP3K5, MARVELD2, MBOAT2, MEIS1, MIAT, MIR1229, MIR646HG, MITF, MKI67, MLLT3, MPP7, MREG, MRPL33, MRPL41, MXD3, NAV1, NEDD4L, NEK8, NFE2L3, NICOL1, NKX2-3,
NME3, NOD1, NOTCH2, NPEPL1, NSMCE2, NSMCE3, OCLN, OLFM4, OLFML3, OPTN, OSBP2, OSBPL5, OTULINL, P2RX1, P3H1, PABPC1L, PBX3, PCNX1, PDGFD, PDP1, PEAR1, PFKFB2, PGLYRP1, PHKA2, PHLDA1,
PHYH, PI4KA, PIWIL4, PKLR, PLA2G15, PLAUR, POLE, POLR1F, PPM1J, PPP1R26, PRDM16, PRELID3B, PRICKLE1, PRKAR2A, PRXL2A, PTPRM, QPRT, RAB11FIP1, RABEP2, RAD23B, RADIL, RASGRP3, RBKS, RETREG1, RFX2,
RHOQ, RNFT1, RP1-170O19.21, RP1-44A20.4, RP11-357H14.7, RP11-398F12.1, RP11-443B7.1, RP4-781L3.1, RPS6KA2, RPS6KA5, RRAGD, RRN3, SACK1H, SBNO1, SCRN1, SDK2, SDSL, SERPINF1, SFXN3, SGMS2, SIK3, SKIDA1, SLAIN1, SLAMF7, SLC16A5,
SLC35B4, SLC39A6, SLC44A1, SLC44A2, SLC9A6, SLCO5A1, SMAGP, SNORD60, SNURF, SNX10, SOCS7, SPARC, SPATA2L, SPEN, SPHAR, SPINK2, SPRY1, SRRD, SSU72, STK32B, STOM, STS, SUCLG2, SUN1, SUSD1,
TAOK3, TBC1D9B, TCP11L2, TGOLN2, THAP11, TIMCC, TMED4, TMED5, TMED7, TMEM14A, TMEM255B, TMEM65, TMOD1, TNFRSF14, TOM1L1, TOR3A, TP53INP2, TRH, TSLP, TSPAN13, TSPAN7, TSPOAP1, TUSC1, UBE2H, USP48,
VAV2, VSIR, WDR19, WDR55, Y_RNA, ZFAT, ZFR, ZMYND8, ZNF333, ZNF503, ZNF608, ZNF655, ZXDC
